Organism: Homo sapiens
Source: Harmonizome dataset COSMIC Cell Line Gene Mutation Profiles
Set type: cell line
Association: gene-cell line associations by mutation of gene in cell line
Measurement: gene mutation by data aggregation

Genes (484):
ABAT, ABCB1, ABCC9, ABHD3, ABTB3, ACBD4, ACBD5, ACOT7, ADA, ADAMTSL3, ADAMTSL5, ADARB2, ADD2, ADGRA1, AFDN, AGO2, AGRN, AHDC1, AIPL1, AKAP8, ALDH5A1, ALK, ALOX12B, ANGPTL7, ANKRD30A,
ANKRD30BL, ANKRD36C, ANLN, ANO10, ANO7, AP4B1, ARHGAP28, ARRDC4, ART1, ASGR2, ATF7, ATG2A, ATP13A3, ATRN, ATRX, AXIN1, BCS1L, BIRC3, BRAF, BUB1, CA6, CAB39L, CABLES1, CADM1, CASZ1,
CAT, CAVIN4, CCDC141, CCDC97, CCKAR, CCR7, CD96, CDH26, CDH6, CDH8, CELF5, CEP170B, CFAP44, CFHR1, CHAMP1, CHRM2, CKMT1B, CNDP1, CNNM2, CNOT12, CNTROB, COG3, COG4, COL6A3, COQ8B,
CPNE6, CR1L, CRACD, CREB1, CRTAC1, CSAD, CSMD1, CSMD2, CSPP1, CTAGE1, CTNND1, CUL7, CYP21A2, DCP1A, DCP1B, DEFB128, DENND4A, DESI1, DGKG, DISP2, DKKL1, DMRTA1, DMXL2, DNAH11, DNAH17,
DNAH5, DNAH7, DRGX, DSCAM, DSP, DYSF, DZIP3, E2F7, EBAG9, EBLN2, EEF1DP1, EGFL8, EIF4G2, ELFN1, ELK1, EMILIN2, ENC1, ENDOD1, ENGASE, EP400, EPB41L4A, EPG5, EPPK1, ESCO1, ESS2,
FAAH, FAM151A, FAM47A, FAM8A1, FAM9A, FAT2, FBXL19, FBXO38, FGFRL1, FKBP9, FLG2, FLNB, FMO4, FNDC3A, FNDC3B, FREM1, FRMD4B, GABRR2, GEN1, GGT1, GH1, GIMAP8, GIPR, GJC1, GLRA4,
GOLGA4, GPATCH1, GPATCH4, GPR155, GPR50, GRID2IP, GRINA, GRK7, GRM3, GSK3B, GYG2, H2BC26, HDAC10, HEBP1, HELZ2, HEPACAM2, HERC2, HERC4, HHATL, HINFP, HLA-B, HLA-C, HS6ST3, HSD11B1, HSPG2,
HTR1B, HTR3A, HYDIN, IFIT1B, IFT140, INSRR, INTS2, INTS7, IP6K3, IQCE, IQCF1, IQGAP2, ISLR, ITGAV, ITGAX, ITIH2, ITPR3, KCTD3, KDM4C, KDM5A, KDM6B, KIAA1671, KIF24, KIF2C, KIF3B,
KIFC1, KLHDC8A, KLHL22, KLHL25, KMT2E, KRCC1, KRT13, KRT3, KRTAP10-6, KRTAP21-3, L3MBTL4, LDHA, LGSN, LHX4, LIPJ, LLGL2, LMF1, LRIG1, LRIT1, LRP1, MAD2L2, MAMDC4, MAP7D3, MBOAT4, MED1,
MEGF6, MEOX1, MEPE, MGST1, MIGA2, MLLT1, MLX, MOCS1, MORN1, MPHOSPH9, MPP1, MSH2, MSI2, MTHFD2, MTMR9, MTRR, MTSS1, MUC16, MUC2, MUCL3, MYBPC2, MYO15A, MYO18B, MYO1B, MYO5C,
MYO7B, MYT1, NABP1, NAPSA, NAV2, NBAS, NCAPD3, NCK2, NCKAP1L, NCOA3, NDUFV3, NEIL3, NF1, NHS, NLGN4X, NLRP6, NNT, NPC1L1, NR2E3, NRXN1, NUP93, OBI1, OBSCN, OGA, OGFOD1,
ONECUT1, OR1I1, OR1L4, OR2AG2, OR2F2, OR4A16, OR4C13, OR4C5, OR52B4, OR8A1, OR8I2, OSBPL3, OSBPL6, OSGIN2, OSTF1, OTOA, OTOGL, OTUD4, PABPC4, PAK4, PAN3, PCDH18, PCDHB18P, PCDHG@, PCDHGA2,
PCNT, PEPD, PHACTR3, PHGDH, PIEZO1, PIF1, PISD, PITPNM3, PKN1, PKN3, PLA2G15, PLAU, PLD2, PLEKHH2, PLPP5, PNLIPRP1, POGK, POLA1, POLN, POLR3C, POSTN, POTED, PPAN, PPAN-P2RY11, PPEF1,
PPFIA3, PPL, PPP1R3A, PRAME, PRAMEF1, PRDM9, PROM1, PRR22, PRRT2, PRSS55, PSG1, PTBP1, PTCH1, PTPN13, PTPN3, PTPRT, PUDP, PYCR3, PZP, RAD51AP1, RASSF6, RBM12, RBM44, RCC2, RFPL2,
RGS11, RLN1, RNF19A, RNF31, RPF2, RPTOR, RRAS, RRBP1, RSAD2, RTN4RL1, RYR3, S100A4, SALL1, SAP130, SCN1A, SEC14L5, SERPINA1, SGK3, SIGIRR, SIGLEC8, SIK3, SIKE1, SLC16A11, SLC16A13, SLC16A9,
SLC17A6, SLC22A8, SLC26A8, SLC29A1, SLC36A2, SLC39A11, SLC39A14, SLC39A3, SLC47A1, SLC6A1, SLC6A16, SLCO1C1, SLFN11, SLITRK5, SMARCA2, SMARCD2, SMG7, SNAP47, SNRNP200, SON, SOS1, SPATA31B1P, SPG21, SPO11, SPTA1,
SPTB, SPTBN5, SPTY2D1, SREK1IP1, SRP72, STARD9, STON1, STON1-GTF2A1L, STX16, STXBP2, SUSD2, SYNE2, SYT12, TAF15, TAP1, TAS1R3, TBC1D14, TBC1D3, TCHHL1, TECTA, TET3, TG, THNSL2, TJP2, TMEM120B,
TMEM132D, TMEM168, TMEM171, TMEM176A, TMEM33, TMEM95, TMPRSS3, TMPRSS5, TNFRSF10D, TNFRSF17, TNKS, TNR, TONSL, TP53I13, TP53INP1, TPTE, TRIM16, TRIM63, TRIP4, TSC22D4, TSPO2, TTN, TUBAL3, TUBB6, TXNDC2,
UMODL1, URM1, UROC1, UTP20, VPS13C, VPS54, VRTN, VSIG8, WDR90, WHAMM, WT1, XIRP2, XRRA1, YARS1, YTHDF1, ZFAT, ZFP3, ZMIZ1, ZNF114, ZNF175, ZNF253, ZNF300, ZNF445, ZNF462, ZNF486,
ZNF646, ZNF678, ZNF737, ZNF786, ZNF8, ZNF813, ZNF844, ZSCAN20, ZZEF1

Set: MMAC-SF
